Drug targets in DrugBank (Homo sapiens), drug, status and target genes

(2S,3R,4S,5S)-3,4-Dihydroxy-2-[(methylsulfanyl)methyl]-5-(4-oxo-4,5-dihydro-1H-pyrrolo[3,2-d]pyrimidin-7-yl)pyrrolidinium (experimental): PNP
(3R,4R)-3-Hydroxy-4-(hydroxymethyl)-1-[(4-oxo-4,4a,5,7a-tetrahydro-3H-pyrrolo[3,2-d]pyrimidin-7-yl)methyl]pyrrolidinium (experimental): PNP
2,6-Diamino-(S)-9-[2-(Phosphonomethoxy)Propyl]Purine (experimental): PNP
2-Amino-7-[2-(2-Hydroxy-1-Hydroxymethyl-Ethylamino)-Ethyl]-1,7-Dihydro-Purin-6-One (experimental): PNP
2-Hydroxymethyl-Pyrrolidine-3,4-Diol (experimental): PNP
3'-deoxyguanosine (experimental): PNP
8-azaguanine (experimental): PNP
8-iodo-guanine (experimental): PNP
9-(5,5-Difluoro-5-Phosphonopentyl)Guanine (experimental): PNP
9-DEAZAINOSINE-2',3'-O-ETHYLIDENEPHOSPHONATE (experimental): PNP
9-Deazahypoxanthine (experimental): PNP
9-deazainosine (experimental): PNP
Didanosine (approved): PNP
Forodesine (status not stated): PNP
GUANOSINE-2',3'-O-ETHYLIDENEPHOSPHONATE (experimental): PNP
GUANOSINE-2',3'-O-METHYLIDENEPHOSPHONATE (experimental): PNP
Guanosine (experimental): PNP
Hypoxanthine (experimental): PNP
Immucillin-G (experimental): PNP
Inosine (experimental): PNP
Peldesine (status not stated): PNP
Ribose-1-Phosphate (experimental): PNP
Ulodesine (status not stated): PNP
Dacarbazine (approved): POLA2, PGD
(1S)-1,2,3,4-TETRAHYDRO-BENZO[C]PHENANTHRENE-2,3,4-TRIOL (experimental): POLB
4'-Thio-fac (status not stated): POLB
Cytarabine (approved): POLB
dATP (experimental): POLB, P2RY11
Brincidofovir (approved): POLE2, POLG, POLB, POLQ, POLD4, POLN, POLG2, POLD1
Cladribine (approved): POLE2, ADA, POLE4, PARP1, RRM2B, RRM1, POLE3, POLE, PNP, POLA1, RRM2
1,2,3-TRIHYDROXY-1,2,3,4-TETRAHYDROBENZO[A]PYRENE (experimental): POLK
1-[2-DEOXYRIBOFURANOSYL]-2,4-DIFLUORO-5-METHYL-BENZENE-5'MONOPHOSPHATE (experimental): POLK
2'-deoxy-N-(naphthalen-1-ylmethyl)guanosine 5'-(dihydrogen phosphate) (experimental): POLK
WNT-974 (status not stated): PORCN
Caprylic acid (status not stated): PPARA
Cardarine (status not stated): PPARA, PPARD
Ciprofibrate (approved): PPARA
Clofibrate (approved): PPARA, LPL
GW-590735 (status not stated): PPARA, NCOA1
LY-518674 (status not stated): PPARA
